# ASF1B

Organism: Homo sapiens
Source: miEAA, NPInter mature

microRNAs (30):
- hsa-miR-130b-3p
- hsa-miR-149-3p
- hsa-miR-1972
- hsa-miR-2052
- hsa-miR-29b-2-5p
- hsa-miR-300
- hsa-miR-30a-3p
- hsa-miR-30d-3p
- hsa-miR-30e-3p
- hsa-miR-3120-3p
- hsa-miR-3126-3p
- hsa-miR-3143
- hsa-miR-3144-3p
- hsa-miR-3161
- hsa-miR-3163
- hsa-miR-3191-3p
- hsa-miR-324-3p
- hsa-miR-340-3p
- hsa-miR-374a-3p
- hsa-miR-374b-3p
- hsa-miR-381-3p
- hsa-miR-410-3p
- hsa-miR-494-3p
- hsa-miR-520f-3p
- hsa-miR-543
- hsa-miR-548d-3p
- hsa-miR-548x-3p
- hsa-miR-570-3p
- hsa-miR-589-3p
- hsa-miR-889-3p
